Organism: Xenopus laevis
Source: Gene Ontology annotations
Aspect: molecular function
Evidence codes: IEA electronic annotation; ISS sequence or structural similarity

Genes annotated directly (3):
- gk.S: enables, IEA
- gk5.L: enables, IEA; ISS
- gk.L: enables, IEA

GO term: glycerol kinase activity
Catalysis of the reaction: ATP + glycerol = sn-glycerol 3-phosphate + ADP + 2 H+.
Identifier: GO:0004370
Parent terms: is a kinase activity; is a phosphotransferase activity, alcohol group as acceptor
